# altered Notch signaling pathway involving the macromolecules modifying the main players

Organism: Rattus norvegicus
Source: Rat Genome Database Pathway Ontology annotations
Evidence codes: ISO sequence orthology; ISS sequence or structural similarity

An altered Notch signaling pathway due to mutation(s) in the enzymes, macromolecules that act upon the main players. They include proteases, elements of the proteo- and glucosaminoglycan metabolic pathways, ubiquitin ligases, other proteins that modulate availability, sensitivity, endocytosis of ligands/receptors.

Genes annotated directly (3):
- Numb (NUMB, endocytic adaptor protein): ISS PMID:15492044
- Pofut1 (protein O-fucosyltransferase 1): ISS PMID:14570055
- Psen2 (presenilin 2): ISO PMID:16474849

Identifier: PW:0000341
Parent terms: is a altered Notch signaling pathway
